# him-10

Organism: Caenorhabditis elegans
Source: WormEnrichr library PPI Hubs BioGRID 2018
Set type: interaction partners of the named gene

Genes (11):
C32D5.11, etr-1, hcp-4, knl-1, knl-3, mis-12, ndc-80, nspg-14, pal-1, smgl-1, sucl-2
